# EP300 (EP300 lysine acetyltransferase) (part 13 of 15)

Organism: Homo sapiens
Source: GTRD 20.06
Method: at least one ChIP-seq meta-cluster of the factor in the promoter, -1000 to +100 bp from the transcription start site

Bound genes, continued:
PTPRT-DT, PTPRU, PTPRVP, PTPRZ1, PTRH1, PTRH2, PTRHD1, PTS, PTTG1, PTTG1IP, PTTG2, PTTG3P, PTX3, PUDP, PUF60, PUM1, PUM2, PUM3, PURA, PURB, PURG, PURPL, PUS1, PUS10, PUS3,
PUS7, PUS7L, PUSL1, PVALB, PVALEF, PVR, PVRIG, PVT1, PWAR5, PWP1, PWWP2A, PWWP2B, PWWP3A, PWWP3B, PXDC1, PXDN, PXDNL, PXK, PXMP2, PXMP4, PXN, PXN-AS1, PXT1, PXYLP1, PYCARD,
PYCARD-AS1, PYCR1, PYCR2, PYCR3, PYDC1, PYGB, PYGL, PYGM, PYGO1, PYGO2, PYHIN1, PYM1, PYROXD1, PYROXD2, PYURF, PYY, PYY2, PZP, QARS1, QDPR, QKI, QNG1, QPCT, QPCTL, QPRT,
QRFP, QRFPR, QRICH1, QRICH2, QRSL1, QSER1, QSOX1, QSOX2, QTGAL, QTMAN, QTMAN-AS1, QTRT1, QTRT2, R3HCC1, R3HCC1L, R3HDM1, R3HDM2, R3HDM2-DT, R3HDM4, R3HDML, R3HDML-AS1, RAB10, RAB11A, RAB11B, RAB11B-AS1,
RAB11FIP1, RAB11FIP2, RAB11FIP3, RAB11FIP4, RAB11FIP5, RAB12, RAB13, RAB14, RAB15, RAB17, RAB17-DT, RAB18, RAB19, RAB1A, RAB1B, RAB20, RAB21, RAB22A, RAB23, RAB24, RAB25, RAB26, RAB27A, RAB27B, RAB28,
RAB29, RAB2A, RAB2B, RAB30, RAB30-DT, RAB31, RAB32, RAB33A, RAB33B, RAB33B-AS1, RAB34, RAB35, RAB35-AS1, RAB36, RAB37, RAB38, RAB39A, RAB39B, RAB3A, RAB3C, RAB3D, RAB3GAP1, RAB3GAP2, RAB3IL1, RAB3IP,
RAB3IP-DT, RAB40A, RAB40B, RAB40C, RAB42, RAB43, RAB44, RAB4A, RAB4A-AS1, RAB4B, RAB5A, RAB5B, RAB5C, RAB5IF, RAB6A, RAB6B, RAB6C, RAB6C-AS1, RAB6D, RAB7A, RAB7B, RAB8A, RAB8B, RAB9A, RAB9B,
RABAC1, RABEP1, RABEP2, RABEPK, RABGAP1, RABGAP1L, RABGAP1L-AS1, RABGAP1L-DT, RABGEF1, RABGEF1P1, RABGEF1P2, RABGGTA, RABGGTB, RABIF, RABL2A, RABL2B, RABL3, RABL6, RAC1, RAC1P8, RAC1P9, RAC2, RAC3, RACGAP1, RACK1,
RAD1, RAD17, RAD18, RAD21, RAD21-AS1, RAD21L1, RAD23A, RAD23B, RAD23BP1, RAD23BP3, RAD50, RAD51, RAD51-AS1, RAD51AP1, RAD51AP2, RAD51B, RAD51C, RAD51D, RAD52, RAD54B, RAD54L, RAD54L2, RAD54L2P1, RAD9A, RAD9B,
RADIL, RADX, RAE1, RAET1E, RAET1E-AS1, RAET1G, RAET1K, RAET1L, RAET1M, RAF1, RAG1, RAG2, RAI1, RAI14, RAI2, RALA, RALB, RALBP1, RALBP1P1, RALGAPA1, RALGAPA2, RALGAPB, RALGDS, RALGPS1, RALGPS2,
RALY, RALYL, RAMAC, RAMP1, RAMP2, RAMP2-AS1, RAMP3, RAN, RANBP1, RANBP10, RANBP17, RANBP2, RANBP3, RANBP3-DT, RANBP3L, RANBP6, RANBP9, RANGAP1, RANGRF, RAP1A, RAP1B, RAP1GAP, RAP1GAP2, RAP1GAP2-AS1, RAP1GDS1,
RAP2A, RAP2B, RAP2C, RAP2C-AS1, RAP2CP1, RAPGEF1, RAPGEF2, RAPGEF3, RAPGEF4, RAPGEF4-AS1, RAPGEF5, RAPGEF6, RAPGEFL1, RAPH1, RAPSN, RARA, RARA-AS1, RARB, RARG, RARRES1, RARRES2, RARS1, RARS2, RASA1, RASA2,
RASA2-IT1, RASA3, RASA4, RASA4B, RASAL1, RASAL2, RASAL2-AS1, RASAL3, RASD1, RASD2, RASEF, RASGEF1A, RASGEF1B, RASGEF1C, RASGRF1, RASGRF1-AS1, RASGRF2, RASGRP1, RASGRP2, RASGRP3, RASGRP4, RASIP1, RASL10A, RASL10B, RASL11A,
RASL11B, RASL12, RASSF1, RASSF1-AS1, RASSF10, RASSF2, RASSF3, RASSF3-AS1, RASSF4, RASSF5, RASSF6, RASSF7, RASSF8, RASSF8-AS1, RASSF9, RAVER1, RAVER2, RAX, RB1, RB1-DT, RB1CC1, RBAK, RBAK-RBAKDN, RBAKDN, RBBP4,
RBBP4P2, RBBP4P3, RBBP5, RBBP6, RBBP7, RBBP8, RBBP8-AS1, RBBP8NL, RBBP8P2, RBBP9, RBCK1, RBFA, RBFADN, RBFOX1, RBFOX2, RBFOX3, RBIS, RBKS, RBL1, RBL2, RBM10, RBM11, RBM11P1, RBM12, RBM12B,
RBM12B-DT, RBM14, RBM14-RBM4, RBM15, RBM15-AS1, RBM15B, RBM17, RBM18, RBM19, RBM20, RBM22, RBM22P12, RBM22P13, RBM23, RBM24, RBM25, RBM26, RBM26-AS1, RBM27, RBM27-POU4F3, RBM28, RBM3, RBM33, RBM33-DT, RBM34,
RBM38, RBM39, RBM4, RBM41, RBM42, RBM43, RBM45, RBM46-AS1, RBM47, RBM47-AS1, RBM48, RBM4B, RBM5, RBM6, RBM7, RBM8A, RBMS1, RBMS2, RBMS3, RBMS3-AS1, RBMS3-AS2, RBMS3-AS3, RBMX, RBMX2, RBMX2P1,
RBMXL1, RBMXL2, RBP1, RBP2, RBP3, RBP4, RBP5, RBP7, RBPJ, RBPJL, RBPMS, RBPMS-AS1, RBPMS2, RBSN, RBX1, RC3H1, RC3H1-DT, RC3H2, RCAN1, RCAN2, RCAN2-DT, RCAN3, RCBTB1, RCBTB2, RCC1,
RCC1L, RCC2, RCC2-AS1, RCC2P4, RCC2P5, RCCD1, RCE1, RCHY1, RCL1, RCN1, RCN2, RCN3, RCOR1, RCOR2, RCOR3, RCSD1, RCVRN, RD3, RD3L, RDH10, RDH10-AS1, RDH11, RDH12, RDH13, RDH14,
RDH16, RDH5, RDH8, RDM1, RDM1P5, RDUR, RDX, RDXP1, REC8, RECK, RECQL, RECQL4, RECQL5, REDIC1, REELD1, REEP1, REEP2, REEP3, REEP4, REEP5, REEP6, REG3G, REG4, REL, REL-DT,
RELA, RELB, RELCH, RELL1, RELL2, RELN, RELT, REM1, REM2, REN, RENBP, REP15, REPIN1, REPS1, REPS2, RER1, RERE, RERG, RERGL, RESF1, RESP18, REST, RET, RETN, RETREG1,
RETREG1-AS1, RETREG2, RETREG3, RETSAT, REV1, REV3L, REX1BD, REXO1, REXO2, REXO4, REXO5, RF02164, RFC1, RFC2, RFC3, RFC4, RFC5, RFESD, RFFL, RFK, RFKP2, RFKP3, RFKP6, RFNG, RFPL1,
RFPL2, RFPL3, RFT1, RFTN1, RFTN2, RFWD3, RFX1, RFX2, RFX2-AS1, RFX3, RFX4, RFX5, RFX5-AS1, RFX6, RFX7, RFX8, RFXANK, RFXAP, RGCC, RGL1, RGL2, RGL3, RGL4, RGMA, RGMB,
RGMB-AS1, RGN, RGP1, RGPD2, RGPD4-DT, RGPD5, RGPD6, RGPD8, RGR, RGS1, RGS10, RGS11, RGS12, RGS13, RGS14, RGS16, RGS17, RGS18, RGS19, RGS2, RGS20, RGS22, RGS3, RGS4, RGS5,
RGS5-AS1, RGS6, RGS7, RGS7BP, RGS8, RGS9, RGS9BP, RGSL1, RHAG, RHBDD1, RHBDD2, RHBDD3, RHBDF1, RHBDF2, RHBDL1, RHBDL2, RHBDL3, RHBG, RHCE, RHCG, RHD, RHEB, RHEBL1, RHEX, RHNO1,
RHO, RHOA, RHOB, RHOBTB1, RHOBTB2, RHOBTB2-AS1, RHOBTB3, RHOC, RHOD, RHOF, RHOG, RHOH, RHOJ, RHOQ, RHOQ-AS1, RHOT1, RHOT2, RHOU, RHOV, RHOXF1-AS1, RHOXF1P1, RHOXF1P2, RHPN1, RHPN1-AS1, RHPN2,
RIBC1, RIBC2, RIC1, RIC3, RIC3-DT, RIC8A, RIC8B, RICTOR, RIDA, RIDAP1, RIF1, RIGI, RIIAD1, RILP, RILPL1, RILPL2, RIMKLA, RIMKLB, RIMOC1, RIMS1, RIMS2, RIMS3, RIMS4, RIN1, RIN2,
RIN3, RING1, RINL, RINT1, RIOK1, RIOK2, RIOK3, RIOX1, RIOX2, RIPK1, RIPK2, RIPK3, RIPK4, RIPOR1, RIPOR2, RIPOR3, RIPOR3-AS1, RIPPLY1, RIPPLY2, RIPPLY3, RIT1, RIT2, RITA1, RLBP1, RLF,
RLIG1, RLIG1P1, RLIM, RLIMP1, RLN2, RLN3, RMC1, RMDN1, RMDN2, RMDN3, RMI1, RMI2, RMND1, RMND5A, RMND5B, RMP24, RMP24P1, RMP64, RMRP, RMST, RN7SK, RN7SKP1, RN7SKP103, RN7SKP106, RN7SKP109,
RN7SKP11, RN7SKP110, RN7SKP114, RN7SKP116, RN7SKP118, RN7SKP119, RN7SKP12, RN7SKP121, RN7SKP122, RN7SKP123, RN7SKP125, RN7SKP126, RN7SKP127, RN7SKP13, RN7SKP130, RN7SKP134, RN7SKP135, RN7SKP140, RN7SKP141, RN7SKP148, RN7SKP15, RN7SKP151, RN7SKP152, RN7SKP156, RN7SKP16,
RN7SKP168, RN7SKP171, RN7SKP175, RN7SKP179, RN7SKP18, RN7SKP181, RN7SKP182, RN7SKP19, RN7SKP190, RN7SKP192, RN7SKP193, RN7SKP197, RN7SKP202, RN7SKP205, RN7SKP212, RN7SKP220, RN7SKP222, RN7SKP223, RN7SKP226, RN7SKP231, RN7SKP232, RN7SKP233, RN7SKP235, RN7SKP236, RN7SKP241,
RN7SKP242, RN7SKP244, RN7SKP247, RN7SKP253, RN7SKP258, RN7SKP259, RN7SKP265, RN7SKP27, RN7SKP270, RN7SKP276, RN7SKP277, RN7SKP286, RN7SKP288, RN7SKP29, RN7SKP295, RN7SKP298, RN7SKP3, RN7SKP31, RN7SKP32, RN7SKP34, RN7SKP38, RN7SKP39, RN7SKP4, RN7SKP40, RN7SKP46,
RN7SKP57, RN7SKP62, RN7SKP64, RN7SKP68, RN7SKP70, RN7SKP8, RN7SKP85, RN7SKP89, RN7SKP9, RN7SKP91, RN7SKP92, RN7SKP96, RN7SKP97, RN7SL1, RN7SL105P, RN7SL107P, RN7SL108P, RN7SL111P, RN7SL113P, RN7SL116P, RN7SL117P, RN7SL121P, RN7SL124P, RN7SL125P, RN7SL127P,
RN7SL132P, RN7SL140P, RN7SL141P, RN7SL143P, RN7SL144P, RN7SL147P, RN7SL14P, RN7SL150P, RN7SL152P, RN7SL154P, RN7SL160P, RN7SL163P, RN7SL165P, RN7SL166P, RN7SL168P, RN7SL169P, RN7SL16P, RN7SL172P, RN7SL173P, RN7SL174P, RN7SL176P, RN7SL178P, RN7SL180P, RN7SL181P, RN7SL183P,
RN7SL185P, RN7SL187P, RN7SL198P, RN7SL19P, RN7SL2, RN7SL200P, RN7SL201P, RN7SL203P, RN7SL204P, RN7SL208P, RN7SL209P, RN7SL211P, RN7SL213P, RN7SL214P, RN7SL215P, RN7SL218P, RN7SL220P, RN7SL225P, RN7SL230P, RN7SL233P, RN7SL237P, RN7SL23P, RN7SL242P, RN7SL246P, RN7SL250P,
RN7SL251P, RN7SL252P, RN7SL254P, RN7SL255P, RN7SL258P, RN7SL259P, RN7SL269P, RN7SL272P, RN7SL275P, RN7SL278P, RN7SL279P, RN7SL28P, RN7SL296P, RN7SL297P, RN7SL299P, RN7SL3, RN7SL300P, RN7SL301P, RN7SL302P, RN7SL304P, RN7SL306P, RN7SL308P, RN7SL309P, RN7SL30P, RN7SL318P,
RN7SL319P, RN7SL326P, RN7SL328P, RN7SL329P, RN7SL32P, RN7SL333P, RN7SL335P, RN7SL336P, RN7SL338P, RN7SL341P, RN7SL342P, RN7SL344P, RN7SL346P, RN7SL34P, RN7SL356P, RN7SL357P, RN7SL359P, RN7SL35P, RN7SL362P, RN7SL363P, RN7SL366P, RN7SL369P, RN7SL36P, RN7SL371P, RN7SL377P,
RN7SL378P, RN7SL37P, RN7SL380P, RN7SL382P, RN7SL384P, RN7SL385P, RN7SL38P, RN7SL390P, RN7SL391P, RN7SL393P, RN7SL394P, RN7SL395P, RN7SL401P, RN7SL403P, RN7SL408P, RN7SL411P, RN7SL414P, RN7SL418P, RN7SL41P, RN7SL420P, RN7SL426P, RN7SL429P, RN7SL430P, RN7SL431P, RN7SL435P,
RN7SL442P, RN7SL443P, RN7SL444P, RN7SL445P, RN7SL446P, RN7SL449P, RN7SL44P, RN7SL452P, RN7SL454P, RN7SL455P, RN7SL457P, RN7SL45P, RN7SL468P, RN7SL469P, RN7SL471P, RN7SL473P, RN7SL477P, RN7SL47P, RN7SL480P, RN7SL488P, RN7SL494P, RN7SL495P, RN7SL496P, RN7SL499P, RN7SL4P,
RN7SL503P, RN7SL504P, RN7SL508P, RN7SL50P, RN7SL513P, RN7SL51P, RN7SL521P, RN7SL525P, RN7SL531P, RN7SL535P, RN7SL542P, RN7SL543P, RN7SL545P, RN7SL546P, RN7SL547P, RN7SL552P, RN7SL555P, RN7SL556P, RN7SL559P, RN7SL561P, RN7SL563P, RN7SL564P, RN7SL575P, RN7SL57P, RN7SL586P,
RN7SL58P, RN7SL591P, RN7SL592P, RN7SL598P, RN7SL600P, RN7SL606P, RN7SL608P, RN7SL60P, RN7SL610P, RN7SL615P, RN7SL621P, RN7SL623P, RN7SL624P, RN7SL628P, RN7SL62P, RN7SL630P, RN7SL632P, RN7SL634P, RN7SL635P, RN7SL636P, RN7SL63P, RN7SL645P, RN7SL646P, RN7SL649P, RN7SL650P,
RN7SL653P, RN7SL654P, RN7SL65P, RN7SL665P, RN7SL672P, RN7SL677P, RN7SL678P, RN7SL67P, RN7SL680P, RN7SL681P, RN7SL683P, RN7SL684P, RN7SL685P, RN7SL688P, RN7SL68P, RN7SL692P, RN7SL698P, RN7SL69P, RN7SL700P, RN7SL704P, RN7SL705P, RN7SL711P, RN7SL719P, RN7SL736P, RN7SL737P,
RN7SL738P, RN7SL73P, RN7SL741P, RN7SL749P, RN7SL752P, RN7SL754P, RN7SL757P, RN7SL75P, RN7SL760P, RN7SL762P, RN7SL76P, RN7SL771P, RN7SL774P, RN7SL775P, RN7SL782P, RN7SL784P, RN7SL794P, RN7SL802P, RN7SL803P, RN7SL812P, RN7SL813P, RN7SL815P, RN7SL817P, RN7SL820P, RN7SL824P,
RN7SL82P, RN7SL831P, RN7SL832P, RN7SL834P, RN7SL837P, RN7SL841P, RN7SL847P, RN7SL854P, RN7SL863P, RN7SL868P, RN7SL87P, RN7SL88P, RN7SL89P, RN7SL93P, RN7SL98P, RNA5-8SP2, RNA5-8SP6, RNA5S12, RNA5S13, RNA5S17, RNA5SP101, RNA5SP105, RNA5SP107, RNA5SP110, RNA5SP111,
RNA5SP112, RNA5SP113, RNA5SP115, RNA5SP119, RNA5SP120, RNA5SP122, RNA5SP124, RNA5SP127, RNA5SP130, RNA5SP137, RNA5SP138, RNA5SP143, RNA5SP145, RNA5SP146, RNA5SP151, RNA5SP152, RNA5SP155, RNA5SP157, RNA5SP158, RNA5SP160, RNA5SP166, RNA5SP168, RNA5SP174, RNA5SP175, RNA5SP178,
RNA5SP18, RNA5SP180, RNA5SP183, RNA5SP184, RNA5SP189, RNA5SP19, RNA5SP190, RNA5SP194, RNA5SP20, RNA5SP200, RNA5SP201, RNA5SP202, RNA5SP203, RNA5SP206, RNA5SP207, RNA5SP21, RNA5SP216, RNA5SP218, RNA5SP22, RNA5SP221, RNA5SP222, RNA5SP227, RNA5SP228, RNA5SP233, RNA5SP234,
RNA5SP235, RNA5SP237, RNA5SP239, RNA5SP240, RNA5SP241, RNA5SP242, RNA5SP243, RNA5SP248, RNA5SP252, RNA5SP256, RNA5SP264, RNA5SP266, RNA5SP267, RNA5SP268, RNA5SP269, RNA5SP272, RNA5SP277, RNA5SP278, RNA5SP28, RNA5SP280, RNA5SP281, RNA5SP282, RNA5SP283, RNA5SP284, RNA5SP29,
RNA5SP290, RNA5SP291, RNA5SP292, RNA5SP293, RNA5SP296, RNA5SP298, RNA5SP30, RNA5SP304, RNA5SP308, RNA5SP309, RNA5SP31, RNA5SP318, RNA5SP321, RNA5SP323, RNA5SP324, RNA5SP325, RNA5SP331, RNA5SP334, RNA5SP338, RNA5SP339, RNA5SP34, RNA5SP340, RNA5SP346, RNA5SP347, RNA5SP349,
RNA5SP351, RNA5SP353, RNA5SP362, RNA5SP363, RNA5SP365, RNA5SP368, RNA5SP371, RNA5SP374, RNA5SP377, RNA5SP379, RNA5SP38, RNA5SP386, RNA5SP390, RNA5SP392, RNA5SP40, RNA5SP400, RNA5SP401, RNA5SP402, RNA5SP403, RNA5SP404, RNA5SP41, RNA5SP410, RNA5SP421, RNA5SP422, RNA5SP423,
RNA5SP424, RNA5SP425, RNA5SP429, RNA5SP430, RNA5SP432, RNA5SP433, RNA5SP436, RNA5SP44, RNA5SP440, RNA5SP441, RNA5SP442, RNA5SP444, RNA5SP445, RNA5SP448, RNA5SP45, RNA5SP450, RNA5SP451, RNA5SP453, RNA5SP456, RNA5SP46, RNA5SP460, RNA5SP464, RNA5SP467, RNA5SP477, RNA5SP478,
RNA5SP48, RNA5SP481, RNA5SP482, RNA5SP486, RNA5SP488, RNA5SP49, RNA5SP490, RNA5SP491, RNA5SP492, RNA5SP493, RNA5SP498, RNA5SP507, RNA5SP508, RNA5SP51, RNA5SP510, RNA5SP512, RNA5SP52, RNA5SP531, RNA5SP532, RNA5SP54, RNA5SP55, RNA5SP60, RNA5SP61, RNA5SP69, RNA5SP72,
RNA5SP74, RNA5SP75, RNA5SP76, RNA5SP77, RNA5SP78, RNA5SP79, RNA5SP82, RNA5SP84, RNA5SP85, RNA5SP86, RNA5SP89, RNA5SP90, RNA5SP93, RNA5SP95, RNA5SP96, RNA5SP98, RNASE1, RNASE11, RNASE2, RNASE4, RNASE6, RNASE7, RNASEH1, RNASEH1-DT, RNASEH1P1,
RNASEH1P2, RNASEH2A, RNASEH2B, RNASEH2C, RNASEK, RNASEK-C17orf49, RNASEL, RNASET2, RND1, RND2, RND3, RNF10, RNF103, RNF103-CHMP3, RNF11, RNF111, RNF112, RNF113A, RNF113B, RNF114, RNF115, RNF121, RNF122, RNF123, RNF125,
RNF126, RNF126P1, RNF128, RNF13, RNF130, RNF135, RNF138, RNF138P2, RNF139, RNF139-DT, RNF14, RNF141, RNF144A, RNF144B, RNF145, RNF146, RNF149, RNF14P3, RNF14P4, RNF150, RNF152, RNF157, RNF157-AS1, RNF166, RNF167,
RNF168, RNF169, RNF17, RNF170, RNF175, RNF180, RNF181, RNF182, RNF185, RNF186, RNF186-AS1, RNF187, RNF19A, RNF19B, RNF2, RNF20, RNF207, RNF208, RNF212, RNF212-DT, RNF212B, RNF213, RNF213-AS1, RNF214, RNF215,
RNF216, RNF216P1, RNF217, RNF217-AS1, RNF220, RNF222, RNF223, RNF224, RNF225, RNF227, RNF24, RNF25, RNF26, RNF31, RNF32, RNF32-DT, RNF34, RNF38, RNF39, RNF4, RNF40, RNF41, RNF43, RNF44, RNF5,
RNF6, RNF7, RNF8, RNFT1, RNFT1-DT, RNFT2, RNGTT, RNGTTP1, RNH1, RNLS, RNMT, RNPC3, RNPC3-DT, RNPC3P1, RNPEP, RNPEPL1, RNPS1, RNU1-1, RNU1-103P, RNU1-108P, RNU1-114P, RNU1-119P, RNU1-123P, RNU1-134P, RNU1-136P,
RNU1-139P, RNU1-142P, RNU1-148P, RNU1-151P, RNU1-154P, RNU1-155P, RNU1-16P, RNU1-19P, RNU1-2, RNU1-23P, RNU1-31P, RNU1-32P, RNU1-38P, RNU1-39P, RNU1-43P, RNU1-44P, RNU1-52P, RNU1-58P, RNU1-5P, RNU1-62P, RNU1-63P, RNU1-67P, RNU1-68P, RNU1-6P, RNU1-70P,
RNU1-72P, RNU1-75P, RNU1-77P, RNU1-78P, RNU1-80P, RNU1-8P, RNU1-93P, RNU105B, RNU11, RNU11-2P, RNU11-4P, RNU11-5P, RNU11-6P, RNU12, RNU2-10P, RNU2-12P, RNU2-13P, RNU2-14P, RNU2-15P, RNU2-17P, RNU2-19P, RNU2-2, RNU2-20P, RNU2-22P, RNU2-25P,
RNU2-26P, RNU2-27P, RNU2-32P, RNU2-34P, RNU2-36P, RNU2-37P, RNU2-39P, RNU2-40P, RNU2-42P, RNU2-43P, RNU2-46P, RNU2-49P, RNU2-4P, RNU2-50P, RNU2-51P, RNU2-52P, RNU2-56P, RNU2-59P, RNU2-61P, RNU2-63P, RNU2-64P, RNU2-66P, RNU2-69P, RNU2-6P, RNU2-71P,
RNU2-8P, RNU4-1, RNU4-11P, RNU4-12P, RNU4-13P, RNU4-14P, RNU4-15P, RNU4-18P, RNU4-2, RNU4-23P, RNU4-25P, RNU4-29P, RNU4-34P, RNU4-35P, RNU4-38P, RNU4-39P, RNU4-40P, RNU4-41P, RNU4-43P, RNU4-47P, RNU4-48P, RNU4-49P, RNU4-50P, RNU4-54P, RNU4-55P,
RNU4-59P, RNU4-60P, RNU4-61P, RNU4-63P, RNU4-64P, RNU4-65P, RNU4-67P, RNU4-68P, RNU4-70P, RNU4-71P, RNU4-73P, RNU4-75P, RNU4-77P, RNU4-82P, RNU4-83P, RNU4-86P, RNU4-88P, RNU4-89P, RNU4-91P, RNU4-92P, RNU4-9P, RNU4ATAC, RNU4ATAC11P, RNU4ATAC16P, RNU4ATAC18P,
RNU4ATAC4P, RNU4ATAC5P, RNU4ATAC7P, RNU4ATAC9P, RNU5A-1, RNU5A-2P, RNU5A-4P, RNU5A-6P, RNU5A-7P, RNU5A-8P, RNU5B-1, RNU5B-4P, RNU5D-1, RNU5E-1, RNU5E-10P, RNU5E-3P, RNU5E-4P, RNU5E-6P, RNU5E-9P, RNU5F-1, RNU5F-2P, RNU5F-3P, RNU5F-4P, RNU5F-7P, RNU5F-8P,
RNU6-1, RNU6-1000P, RNU6-1003P, RNU6-1004P, RNU6-1008P, RNU6-1010P, RNU6-1013P, RNU6-1014P, RNU6-1017P, RNU6-1019P, RNU6-101P, RNU6-1020P, RNU6-1023P, RNU6-1025P, RNU6-1031P, RNU6-1034P, RNU6-1039P, RNU6-103P, RNU6-1040P, RNU6-1042P, RNU6-1043P, RNU6-1045P, RNU6-1046P, RNU6-1048P, RNU6-1051P,
RNU6-1055P, RNU6-1059P, RNU6-105P, RNU6-1061P, RNU6-1062P, RNU6-1069P, RNU6-107P, RNU6-1086P, RNU6-1089P, RNU6-1094P, RNU6-1095P, RNU6-1097P, RNU6-1102P, RNU6-1103P, RNU6-1105P, RNU6-1106P, RNU6-1109P, RNU6-1110P, RNU6-1111P, RNU6-1115P, RNU6-1116P, RNU6-1120P, RNU6-1122P, RNU6-1128P, RNU6-1129P,
RNU6-112P, RNU6-1134P, RNU6-1136P, RNU6-1137P, RNU6-1148P, RNU6-1149P, RNU6-114P, RNU6-1151P, RNU6-1154P, RNU6-1157P, RNU6-1158P, RNU6-1160P, RNU6-1161P, RNU6-1164P, RNU6-1167P, RNU6-1168P, RNU6-1170P, RNU6-1172P, RNU6-1175P, RNU6-1177P, RNU6-117P, RNU6-1181P, RNU6-1183P, RNU6-1184P, RNU6-1187P,
RNU6-118P, RNU6-1190P, RNU6-1191P, RNU6-1195P, RNU6-1196P, RNU6-1198P, RNU6-119P, RNU6-11P, RNU6-1200P, RNU6-1201P, RNU6-1204P, RNU6-1209P, RNU6-1210P, RNU6-1212P, RNU6-1214P, RNU6-1216P, RNU6-1219P, RNU6-121P, RNU6-1220P, RNU6-1223P, RNU6-1224P, RNU6-1226P, RNU6-1229P, RNU6-122P, RNU6-1231P,
RNU6-1232P, RNU6-1233P, RNU6-1234P, RNU6-1236P, RNU6-1237P, RNU6-1238P, RNU6-1240P, RNU6-1249P, RNU6-1257P, RNU6-125P, RNU6-1262P, RNU6-1270P, RNU6-1271P, RNU6-1273P, RNU6-1276P, RNU6-1280P, RNU6-1282P, RNU6-1284P, RNU6-1285P, RNU6-1287P, RNU6-1291P, RNU6-1298P, RNU6-1299P, RNU6-12P, RNU6-1300P,
RNU6-1301P, RNU6-1304P, RNU6-1306P, RNU6-1309P, RNU6-1310P, RNU6-1313P, RNU6-1317P, RNU6-1318P, RNU6-1320P, RNU6-1321P, RNU6-1322P, RNU6-1324P, RNU6-1327P, RNU6-1329P, RNU6-132P, RNU6-1330P, RNU6-1332P, RNU6-1336P, RNU6-1339P, RNU6-135P, RNU6-143P, RNU6-148P, RNU6-153P, RNU6-157P, RNU6-15P,
RNU6-160P, RNU6-163P, RNU6-168P, RNU6-169P, RNU6-16P, RNU6-170P, RNU6-171P, RNU6-173P, RNU6-174P, RNU6-175P, RNU6-176P, RNU6-178P, RNU6-180P, RNU6-182P, RNU6-188P, RNU6-189P, RNU6-193P, RNU6-195P, RNU6-197P, RNU6-2, RNU6-201P, RNU6-202P, RNU6-20P, RNU6-213P, RNU6-215P,
RNU6-218P, RNU6-219P, RNU6-224P, RNU6-229P, RNU6-22P, RNU6-230P, RNU6-231P, RNU6-237P, RNU6-238P, RNU6-240P, RNU6-243P, RNU6-244P, RNU6-246P, RNU6-254P, RNU6-25P, RNU6-260P, RNU6-263P, RNU6-266P, RNU6-268P, RNU6-269P, RNU6-270P, RNU6-276P, RNU6-277P, RNU6-279P, RNU6-282P,
RNU6-285P, RNU6-287P, RNU6-293P, RNU6-295P, RNU6-296P, RNU6-300P, RNU6-304P, RNU6-307P, RNU6-309P, RNU6-310P, RNU6-311P, RNU6-312P, RNU6-313P, RNU6-315P, RNU6-316P, RNU6-317P, RNU6-31P, RNU6-321P, RNU6-323P, RNU6-324P, RNU6-327P, RNU6-32P, RNU6-331P, RNU6-332P, RNU6-335P,
RNU6-336P, RNU6-341P, RNU6-346P, RNU6-348P, RNU6-351P, RNU6-352P, RNU6-354P, RNU6-363P, RNU6-365P, RNU6-366P, RNU6-367P, RNU6-369P, RNU6-371P, RNU6-377P, RNU6-378P, RNU6-380P, RNU6-381P, RNU6-382P, RNU6-384P, RNU6-386P, RNU6-387P, RNU6-390P, RNU6-394P, RNU6-397P, RNU6-398P,
RNU6-39P, RNU6-401P, RNU6-403P, RNU6-406P, RNU6-407P, RNU6-409P, RNU6-40P, RNU6-410P, RNU6-411P, RNU6-414P, RNU6-418P, RNU6-41P, RNU6-425P, RNU6-426P, RNU6-429P, RNU6-430P, RNU6-431P, RNU6-432P, RNU6-433P, RNU6-437P, RNU6-441P, RNU6-444P, RNU6-450P, RNU6-454P, RNU6-461P,
RNU6-463P, RNU6-464P, RNU6-466P, RNU6-470P, RNU6-471P, RNU6-476P, RNU6-478P, RNU6-47P, RNU6-481P, RNU6-482P, RNU6-488P, RNU6-490P, RNU6-493P, RNU6-494P, RNU6-497P, RNU6-499P, RNU6-500P, RNU6-501P, RNU6-509P, RNU6-511P, RNU6-513P, RNU6-522P, RNU6-529P, RNU6-531P, RNU6-532P,
RNU6-533P, RNU6-536P, RNU6-538P, RNU6-539P, RNU6-541P, RNU6-544P, RNU6-547P, RNU6-550P, RNU6-552P, RNU6-554P, RNU6-556P, RNU6-557P, RNU6-559P, RNU6-55P, RNU6-560P, RNU6-561P, RNU6-562P, RNU6-563P, RNU6-564P, RNU6-565P, RNU6-567P, RNU6-570P, RNU6-575P, RNU6-577P, RNU6-579P,
RNU6-57P, RNU6-581P, RNU6-582P, RNU6-584P, RNU6-586P, RNU6-588P, RNU6-596P, RNU6-599P, RNU6-5P, RNU6-604P, RNU6-607P, RNU6-608P, RNU6-609P, RNU6-610P, RNU6-612P, RNU6-618P, RNU6-621P, RNU6-622P, RNU6-623P, RNU6-626P, RNU6-628P, RNU6-633P, RNU6-638P, RNU6-643P, RNU6-645P,
RNU6-646P, RNU6-648P, RNU6-652P, RNU6-653P, RNU6-657P, RNU6-658P, RNU6-659P, RNU6-65P, RNU6-660P, RNU6-663P, RNU6-668P, RNU6-669P, RNU6-66P, RNU6-672P, RNU6-673P, RNU6-675P, RNU6-678P, RNU6-67P, RNU6-681P, RNU6-684P, RNU6-693P, RNU6-694P, RNU6-696P, RNU6-697P, RNU6-7,
RNU6-700P, RNU6-701P, RNU6-703P, RNU6-710P, RNU6-711P, RNU6-713P, RNU6-714P, RNU6-718P, RNU6-719P, RNU6-720P, RNU6-724P, RNU6-728P, RNU6-730P, RNU6-737P, RNU6-738P, RNU6-739P, RNU6-740P, RNU6-742P, RNU6-743P, RNU6-744P, RNU6-745P, RNU6-748P, RNU6-750P, RNU6-752P, RNU6-757P,
RNU6-758P, RNU6-759P, RNU6-761P, RNU6-762P, RNU6-764P, RNU6-765P, RNU6-767P, RNU6-76P, RNU6-774P, RNU6-777P, RNU6-778P, RNU6-780P, RNU6-784P, RNU6-787P, RNU6-789P, RNU6-793P, RNU6-797P, RNU6-799P, RNU6-8, RNU6-800P, RNU6-806P, RNU6-813P, RNU6-815P, RNU6-818P, RNU6-821P,
RNU6-823P, RNU6-826P, RNU6-82P, RNU6-832P, RNU6-835P, RNU6-836P, RNU6-838P, RNU6-841P, RNU6-842P, RNU6-843P, RNU6-844P, RNU6-845P, RNU6-847P, RNU6-849P, RNU6-84P, RNU6-850P, RNU6-859P, RNU6-861P, RNU6-864P, RNU6-865P, RNU6-869P, RNU6-874P, RNU6-875P, RNU6-880P, RNU6-881P,
RNU6-883P, RNU6-884P, RNU6-886P, RNU6-887P, RNU6-895P, RNU6-899P, RNU6-89P, RNU6-9, RNU6-905P, RNU6-908P, RNU6-910P, RNU6-912P, RNU6-913P, RNU6-916P, RNU6-917P, RNU6-918P, RNU6-919P, RNU6-920P, RNU6-921P, RNU6-923P, RNU6-925P, RNU6-927P, RNU6-928P, RNU6-929P, RNU6-92P,
RNU6-933P, RNU6-936P, RNU6-943P, RNU6-946P, RNU6-951P, RNU6-952P, RNU6-954P, RNU6-955P, RNU6-957P, RNU6-95P, RNU6-960P, RNU6-965P, RNU6-970P, RNU6-975P, RNU6-977P, RNU6-97P, RNU6-980P, RNU6-990P, RNU6-992P, RNU6-993P, RNU6-995P, RNU6-996P, RNU6-999P, RNU6-99P, RNU6ATAC,
RNU6ATAC11P, RNU6ATAC15P, RNU6ATAC18P, RNU6ATAC19P, RNU6ATAC23P, RNU6ATAC30P, RNU6ATAC32P, RNU6ATAC33P, RNU6ATAC37P, RNU6ATAC38P, RNU6ATAC39P, RNU6ATAC4P, RNU6ATAC9P, RNU7-1, RNU7-103P, RNU7-107P, RNU7-111P, RNU7-113P, RNU7-115P, RNU7-116P, RNU7-119P, RNU7-123P, RNU7-124P, RNU7-125P, RNU7-126P,
RNU7-127P, RNU7-130P, RNU7-136P, RNU7-138P, RNU7-140P, RNU7-143P, RNU7-148P, RNU7-14P, RNU7-151P, RNU7-152P, RNU7-160P, RNU7-161P, RNU7-169P, RNU7-172P, RNU7-175P, RNU7-179P, RNU7-180P, RNU7-181P, RNU7-187P, RNU7-194P, RNU7-195P, RNU7-20P, RNU7-21P, RNU7-25P, RNU7-26P,
RNU7-27P, RNU7-2P, RNU7-30P, RNU7-34P, RNU7-35P, RNU7-38P, RNU7-3P, RNU7-41P, RNU7-47P, RNU7-48P, RNU7-49P, RNU7-4P, RNU7-51P, RNU7-53P, RNU7-54P, RNU7-55P, RNU7-57P, RNU7-59P, RNU7-60P, RNU7-61P, RNU7-63P, RNU7-65P, RNU7-66P, RNU7-70P, RNU7-73P,
RNU7-75P, RNU7-77P, RNU7-80P, RNU7-88P, RNU7-8P, RNU7-90P, RNU7-93P, RNU7-96P, RNU7-99P, RNVU1-1, RNVU1-14, RNVU1-15, RNVU1-17, RNVU1-18, RNVU1-19, RNVU1-2, RNVU1-21, RNVU1-22, RNVU1-23, RNVU1-24, RNVU1-26, RNVU1-27, RNVU1-28, RNVU1-2A, RNVU1-3,
RNVU1-31, RNVU1-34, RNVU1-4, RNVU1-6, RNVU1-7, RNY1, RNY1P1, RNY1P10, RNY1P11, RNY1P16, RNY1P5, RNY1P8, RNY1P9, RNY3, RNY3P11, RNY3P12, RNY3P16, RNY3P2, RNY3P7, RNY4, RNY4P10, RNY4P14, RNY4P18, RNY4P20, RNY4P24,
RNY4P25, RNY4P29, RNY4P30, RNY4P37, RNY4P9, RO60, ROBO1, ROBO2, ROBO2P1, ROBO3, ROBO4, ROCK1, ROCK1P1, ROCK2, ROGDI, ROM1, ROMO1, ROPN1B, ROPN1L, ROR1, ROR1-AS1, ROR2, RORA, RORA-AS1, RORB,
RORC, ROS1, ROSSALIND, RP1, RP1L1, RP2, RP9, RP9P, RPA1, RPA2, RPA3, RPAIN, RPAP1, RPAP2, RPAP3, RPE, RPE65, RPF1, RPF2, RPGR, RPGRIP1, RPGRIP1L, RPH3A, RPH3AL, RPH3AL-AS1,
RPIA, RPL10, RPL10A, RPL10AP12, RPL10AP3, RPL10AP4, RPL10L, RPL10P1, RPL10P13, RPL10P15, RPL10P16, RPL10P3, RPL10P4, RPL10P7, RPL10P9, RPL11, RPL11P1, RPL12, RPL12P10, RPL12P12, RPL12P23, RPL12P24, RPL12P25, RPL12P3, RPL12P36,
RPL12P46, RPL12P6, RPL12P7, RPL13, RPL13A, RPL13AP11, RPL13AP17, RPL13AP18, RPL13AP2, RPL13AP20, RPL13AP22, RPL13AP26, RPL13AP27, RPL13P, RPL13P12, RPL13P5, RPL14, RPL14P1, RPL14P3, RPL14P4, RPL14P6, RPL15, RPL15P1, RPL15P11, RPL15P13,
RPL15P16, RPL15P18, RPL17, RPL17-C18orf32, RPL17P1, RPL17P15, RPL17P16, RPL17P17, RPL17P2, RPL17P29, RPL17P30, RPL17P32, RPL17P33, RPL17P35, RPL17P36, RPL17P37, RPL17P38, RPL17P39, RPL17P41, RPL17P45, RPL17P46, RPL17P50, RPL18, RPL18A, RPL18AP10,
RPL18AP3, RPL18AP4, RPL18AP6, RPL18AP8, RPL18AP9, RPL18P10, RPL18P13, RPL18P4, RPL19, RPL19P11, RPL19P13, RPL19P14, RPL19P2, RPL19P3, RPL19P6, RPL21, RPL21P1, RPL21P103, RPL21P104, RPL21P105, RPL21P112, RPL21P114, RPL21P116, RPL21P117, RPL21P122,
RPL21P125, RPL21P126, RPL21P130, RPL21P14, RPL21P18, RPL21P19, RPL21P2, RPL21P24, RPL21P25, RPL21P27, RPL21P29, RPL21P3, RPL21P42, RPL21P43, RPL21P49, RPL21P5, RPL21P54, RPL21P63, RPL21P66, RPL21P67, RPL21P7, RPL21P74, RPL21P76, RPL21P78, RPL21P87,
RPL21P88, RPL21P89, RPL21P9, RPL21P93, RPL21P96, RPL21P99, RPL22, RPL22L1, RPL22P13, RPL22P16, RPL22P2, RPL23, RPL23A, RPL23AP1, RPL23AP10, RPL23AP11, RPL23AP12, RPL23AP15, RPL23AP16, RPL23AP18, RPL23AP20, RPL23AP21, RPL23AP28, RPL23AP31, RPL23AP37,
RPL23AP39, RPL23AP42, RPL23AP5, RPL23AP50, RPL23AP52, RPL23AP56, RPL23AP6, RPL23AP65, RPL23AP66, RPL23AP69, RPL23AP7, RPL23AP70, RPL23AP74, RPL23AP75, RPL23AP77, RPL23AP79, RPL23AP8, RPL23AP82, RPL23AP85, RPL23AP89, RPL23AP92, RPL23AP94, RPL23P11, RPL23P4, RPL23P5,
RPL23P6, RPL23P7, RPL23P8, RPL24, RPL24P2, RPL24P3, RPL24P4, RPL24P5, RPL24P8, RPL26, RPL26L1, RPL26L1-AS1, RPL26P13, RPL26P16, RPL26P20, RPL26P22, RPL26P27, RPL26P28, RPL26P29, RPL26P30, RPL26P33, RPL26P4, RPL26P5, RPL26P8, RPL26P9,
RPL27, RPL27A, RPL27AP3, RPL27AP6, RPL27P1, RPL27P11, RPL27P12, RPL27P2, RPL27P3, RPL27P4, RPL28, RPL28P5, RPL29, RPL29P2, RPL29P34, RPL3, RPL30, RPL30P12, RPL30P13, RPL30P9, RPL31, RPL31P11, RPL31P13, RPL31P15, RPL31P2,
RPL31P21, RPL31P23, RPL31P24, RPL31P25, RPL31P26, RPL31P29, RPL31P30, RPL31P31, RPL31P33, RPL31P36, RPL31P39, RPL31P4, RPL31P43, RPL31P46, RPL31P51, RPL31P53, RPL31P55, RPL31P58, RPL31P62, RPL31P7, RPL31P9, RPL32, RPL32P18, RPL32P22, RPL32P23,
RPL32P25, RPL32P27, RPL32P3, RPL32P30, RPL34, RPL34-DT, RPL34P12, RPL34P13, RPL34P18, RPL34P20, RPL34P21, RPL34P22, RPL34P23, RPL34P27, RPL34P29, RPL34P5, RPL34P6, RPL34P8, RPL34P9, RPL35, RPL35A, RPL35AP, RPL35AP14, RPL35AP17, RPL35AP18,
RPL35AP30, RPL35P3, RPL36, RPL36A, RPL36A-HNRNPH2, RPL36AL, RPL36AP11, RPL36AP14, RPL36AP20, RPL36AP21, RPL36AP34, RPL36AP35, RPL36AP37, RPL36AP47, RPL36AP48, RPL36AP51, RPL36P1, RPL36P10, RPL36P11, RPL36P12, RPL36P15, RPL36P17, RPL36P19, RPL36P6, RPL36P7,
RPL37, RPL37A, RPL37A-DT, RPL37AP9, RPL37P10, RPL37P11, RPL37P12, RPL37P14, RPL37P19, RPL37P20, RPL37P21, RPL37P25, RPL38, RPL39, RPL39L, RPL39P16, RPL39P28, RPL3L, RPL3P13, RPL3P4, RPL3P6, RPL3P7, RPL3P8, RPL4, RPL41,
RPL4P3, RPL4P4, RPL4P6, RPL5, RPL5P11, RPL5P14, RPL5P16, RPL5P22, RPL5P24, RPL5P25, RPL5P5, RPL5P6, RPL5P7, RPL5P8, RPL6, RPL6P12, RPL6P14, RPL6P25, RPL6P27, RPL6P28, RPL6P3, RPL6P30, RPL6P4, RPL7, RPL7A,
RPL7AP11, RPL7AP12, RPL7AP13, RPL7AP14, RPL7AP22, RPL7AP26, RPL7AP29, RPL7AP3, RPL7AP32, RPL7AP33, RPL7AP34, RPL7AP38, RPL7AP39, RPL7AP4, RPL7AP40, RPL7AP41, RPL7AP44, RPL7AP47, RPL7AP5, RPL7AP51, RPL7AP58, RPL7AP6, RPL7AP60, RPL7AP64, RPL7AP70,
RPL7AP72, RPL7AP74, RPL7AP8, RPL7AP80, RPL7AP81, RPL7AP82, RPL7AP83, RPL7AP9, RPL7L1, RPL7L1P1, RPL7L1P16, RPL7L1P2, RPL7L1P8, RPL7L1P9, RPL7P10, RPL7P11, RPL7P17, RPL7P18, RPL7P24, RPL7P25, RPL7P28, RPL7P30, RPL7P35, RPL7P37, RPL7P43,
RPL7P49, RPL7P50, RPL7P52, RPL7P53, RPL7P7, RPL8, RPL8P3, RPL8P5, RPL9, RPL9P12, RPL9P14, RPL9P16, RPL9P17, RPL9P20, RPL9P24, RPL9P30, RPL9P33, RPL9P7, RPLP0, RPLP0P10, RPLP0P12, RPLP0P2, RPLP0P3, RPLP1, RPLP1P13,
RPLP1P9, RPLP2, RPLP2P1, RPLP2P4, RPN1, RPN2, RPP14, RPP21, RPP25, RPP25L, RPP30, RPP38, RPP38-DT, RPP40, RPPH1, RPPH1-3P, RPRD1A, RPRD1B, RPRD2, RPRM, RPRML, RPS10, RPS10-NUDT3, RPS10P1, RPS10P13,
RPS10P22, RPS10P26, RPS10P3, RPS10P30, RPS10P31, RPS10P5, RPS10P6, RPS10P8, RPS11, RPS11P1, RPS11P4, RPS12, RPS12P15, RPS12P20, RPS12P25, RPS12P29, RPS12P5, RPS12P6, RPS13, RPS13P1, RPS13P2, RPS13P4, RPS13P6, RPS13P8, RPS14,
RPS14P1, RPS14P10, RPS14P6, RPS15, RPS15A, RPS15AP1, RPS15AP11, RPS15AP13, RPS15AP18, RPS15AP19, RPS15AP21, RPS15AP23, RPS15AP24, RPS15AP25, RPS15AP28, RPS15AP29, RPS15AP3, RPS15AP30, RPS15AP31, RPS15AP35, RPS15AP36, RPS15AP39, RPS15AP4, RPS15AP5, RPS15AP6
